# Tangier disease

Organism: Xenopus tropicalis
Source: Alliance of Genome Resources disease annotations
Evidence codes: IEA electronic annotation

A hypolipoproteinemia that is characterized by markedly reduced levels of plasma high density lipoproteins resulting in tissue accumulation of cholesterol esters and that has material basis in homozygous or compound heterozygous mutation in the ABCA1 gene on chromosome 9q31.

Associated genes (1):
- abca1 (ATP binding cassette subfamily A member 1): implicated via orthology, IEA based on ABCA1 (Hsa), Abca1 (Mmu)

Identifier: DOID:1388
Synonyms: A-alphalipoprotein neuropathies; A-alphalipoprotein Neuropathy; Alpha High Density Lipoprotein Deficiency Disease; analphalipoproteinemia; Analphalipoproteinemias; Cholesterol Thesaurismoses
Parent terms: is a polyneuropathy; is a Hypoalphalipoproteinemias
